Organism: Rattus norvegicus
Source: Gene Ontology annotations
Aspect: biological process
Evidence codes: IEA electronic annotation; ISO sequence orthology

Genes annotated directly (2):
- Cdk5rap1: involved in, IEA
- Cdkal1: acts upstream of or within, ISO | involved in, IEA

GO term: tRNA methylthiolation
The addition of a methylthioether group (-SCH3) to a nucleotide in a tRNA molecule.
Identifier: GO:0035600
Parent terms: is a tRNA modification
